Fat-endothelial Cell
Homo sapiens, Enrichr library Tabula Sapiens

Set type: marker genes of a cell type
Resource: https://tabula-sapiens-portal.ds.czbiohub.org/

Genes (100):
- RPS6 (ribosomal protein S6)
- RPL32 (ribosomal protein L32)
- MYL6 (myosin light chain 6)
- RPS11 (ribosomal protein S11)
- RPS28 (ribosomal protein S28)
- MT-CO2 (mitochondrially encoded cytochrome c oxidase II)
- C11orf96 (chromosome 11 open reading frame 96)
- CEBPD (CCAAT enhancer binding protein delta)
- RPL37 (ribosomal protein L37)
- TIMP3 (TIMP metallopeptidase inhibitor 3)
- RPS15A (ribosomal protein S15a)
- RPL28 (ribosomal protein L28)
- RPLP2 (ribosomal protein lateral stalk subunit P2)
- EGR1 (early growth response 1)
- RPL8 (ribosomal protein L8)
- RPL27A (ribosomal protein L27a)
- MT-ND1 (mitochondrially encoded NADH dehydrogenase 1)
- TMSB10 (thymosin beta 10)
- RPL35A (ribosomal protein L35a)
- TAGLN (transgelin)
- RPS4X (ribosomal protein S4 X-linked)
- FABP5 (fatty acid binding protein 5)
- RPL18 (ribosomal protein L18)
- HSP90AA1 (heat shock protein 90 alpha family class A member 1)
- RPL34 (ribosomal protein L34)
- EEF1A1 (eukaryotic translation elongation factor 1 alpha 1)
- CD36 (CD36 molecule (CD36 blood group))
- RPL19 (ribosomal protein L19)
- FABP4 (fatty acid binding protein 4)
- EIF1 (eukaryotic translation initiation factor 1)
- RPS14 (ribosomal protein S14)
- MT-ND4 (mitochondrially encoded NADH dehydrogenase 4)
- RPS3 (ribosomal protein S3)
- HLA-B (major histocompatibility complex, class I, B)
- MT2A (metallothionein 2A)
- TMSB4X (thymosin beta 4 X-linked)
- RPL13A (ribosomal protein L13a)
- SOCS3 (suppressor of cytokine signaling 3)
- IFI27 (interferon alpha inducible protein 27)
- RPS15 (ribosomal protein S15)
- RPL39 (ribosomal protein L39)
- RPL15 (ribosomal protein L15)
- FTH1 (ferritin heavy chain 1)
- RPS24 (ribosomal protein S24)
- GSN (gelsolin)
- MT-CO3 (mitochondrially encoded cytochrome c oxidase III)
- MT-CYB (mitochondrially encoded cytochrome b)
- RPS18 (ribosomal protein S18)
- B2M (beta-2-microglobulin)
- CD74 (CD74 molecule)
- RPS9 (ribosomal protein S9)
- MT-ND3 (mitochondrially encoded NADH dehydrogenase 3)
- HLA-A (major histocompatibility complex, class I, A)
- RPL11 (ribosomal protein L11)
- ZFP36 (ZFP36 zinc finger CCCH-type)
- RPLP1 (ribosomal protein lateral stalk subunit P1)
- RPS19 (ribosomal protein S19)
- RPS29 (ribosomal protein S29)
- JUN (Jun proto-oncogene, AP-1 transcription factor subunit)
- RPS23 (ribosomal protein S23)
- RPS3A (ribosomal protein S3A)
- RPL3 (ribosomal protein L3)
- RPS27A (ribosomal protein S27a)
- RPL37A (ribosomal protein L37a)
- ADIRF (adipogenesis regulatory factor)
- RPS21 (ribosomal protein S21)
- HLA-E (major histocompatibility complex, class I, E)
- MT1E (metallothionein 1E)
- TPT1 (tumor protein, translationally-controlled 1)
- MT-ATP6 (mitochondrially encoded ATP synthase 6)
- IFITM3 (interferon induced transmembrane protein 3)
- MT-CO1 (mitochondrially encoded cytochrome c oxidase I)
- FAU (FAU ubiquitin like and ribosomal protein S30 fusion)
- RPL30 (ribosomal protein L30)
- RPL21 (ribosomal protein L21)
- VIM (vimentin)
- RPL29 (ribosomal protein L29)
- PTMA (prothymosin alpha)
- RPS2 (ribosomal protein S2)
- H3-3B (H3.3 histone B)
- VWF (von Willebrand factor)
- SPARCL1 (SPARC like 1)
- RPL12 (ribosomal protein L12)
- FOS (Fos proto-oncogene, AP-1 transcription factor subunit)
- RPS7 (ribosomal protein S7)
- RPS16 (ribosomal protein S16)
- HSPA1A (heat shock protein family A (Hsp70) member 1A)
- A2M (alpha-2-macroglobulin)
- RPL36 (ribosomal protein L36)
- RPL41 (ribosomal protein L41)
- MT-ND2 (mitochondrially encoded NADH dehydrogenase 2)
- CAV1 (caveolin 1)
- TXNIP (thioredoxin interacting protein)
- HSP90AB1 (heat shock protein 90 alpha family class B member 1)
- RPS8 (ribosomal protein S8)
- RPL7A (ribosomal protein L7a)
- RPL6 (ribosomal protein L6)
- RPL9 (ribosomal protein L9)
- RPL18A (ribosomal protein L18a)
- RPS27 (ribosomal protein S27)
